GO term: proline-tRNA ligase activity
Species: Mus musculus
Database: Gene Ontology annotations
Description: Catalysis of the reaction: ATP + L-proline + tRNA(Pro) = AMP + diphosphate + L-prolyl-tRNA(Pro).
Identifier: GO:0004827
Synonyms: prolyl-tRNA synthetase activity
Parent terms: is a aminoacyl-tRNA ligase activity
Aspect: molecular function
Evidence codes: IBA biological aspect of ancestor; IEA electronic annotation; IMP mutant phenotype; ISO sequence orthology; ISS sequence or structural similarity

Genes annotated directly (2):
- Pars2 (prolyl-tRNA synthetase (mitochondrial)(putative)): enables, IEA; ISS; IBA
- Eprs1 (glutamyl-prolyl-tRNA synthetase 1): enables, IMP PMID:12060739; IEA; ISS; IBA; 1 more
